GO term: resolution of DNA recombination intermediates
Species: Saccharomyces cerevisiae S288C
Database: Gene Ontology annotations
Description: The cleavage and rejoining of intermediates, such as Holliday junctions, formed during DNA recombination to produce two intact molecules in which genetic material has been exchanged.
Identifier: GO:0071139
Synonyms: resolution of recombination intermediates
Parent terms: is a DNA metabolic process; part of DNA recombination
Aspect: biological process
Evidence codes: IMP mutant phenotype

Genes annotated directly (2):
- SMC5 (DNA repair ATPase SMC5): involved in, IMP PMID:20159973
- SMC6 (DNA repair protein SMC6): involved in, IMP PMID:20159973
